Phenotype: Atlantoaxial instability
Species: Homo sapiens
Database: Human Phenotype Ontology gene annotations
Description: Abnormally increased movement at the junction between the first cervical (atlas) and the second cervical (axis) vertebrae as a result of either a bony or ligamentous anomaly.
Identifier: HP:0003467
Parent terms: is a Atlantoaxial abnormality

Genes with this phenotype in their diseases (6):
- TRPV4 (transient receptor potential cation channel subfamily V member 4): spondyloepiphyseal dysplasia Maroteaux type (OMIM:184095, 1/7)
- ARSL (arylsulfatase L): Brachytelephalangic chondrodysplasia punctata (ORPHA:79345, occasional)
- COL2A1 (collagen type II alpha 1 chain): spondyloepiphyseal dysplasia congenita (OMIM:183900, 5/32)
- DDR2 (discoidin domain receptor tyrosine kinase 2): spondyloepimetaphyseal dysplasia-short limb-abnormal calcification syndrome (OMIM:271665)
- FKBP14 (FKBP prolyl isomerase 14): Ehlers-Danlos syndrome, kyphoscoliotic type, 2 (OMIM:614557, very rare)
- DYM (dymeclin): Smith-McCort dysplasia 1 (OMIM:607326, 1/1); Dyggve-Melchior-Clausen disease (ORPHA:239, occasional)
